Organism: Xenopus tropicalis
Source: Alliance of Genome Resources disease annotations
Further genes annotated only to more specific terms: 2448
Evidence codes: IEA electronic annotation

Associated genes (73):
- hsp90b1 (heat shock protein 90kDa beta family member 1): implicated via orthology, IEA based on enpl-1 (Cel)
- epas1 (endothelial PAS domain protein 1): implicated via orthology, IEA based on hif-1 (Cel)
- ndufb5 (NADH:ubiquinone oxidoreductase subunit B5): marker via orthology, IEA based on Ndufb5 (Rno)
- fto (FTO alpha-ketoglutarate dependent dioxygenase): implicated via orthology, IEA based on FTO (Hsa)
- mapk13 (mitogen-activated protein kinase 13): implicated via orthology, IEA based on pmk-1 (Cel), pmk-2 (Cel)
- gpx3 (glutathione peroxidase 3): marker via orthology, IEA based on GPX3 (Hsa)
- fgb (fibrinogen beta chain): implicated via orthology, IEA based on FGB (Hsa)
- ccnb1.2 (cyclin B1 gene 2): implicated via orthology, IEA based on cyb-1 (Cel), cyb-2.1 (Cel), cyb-2.2 (Cel)
- mapk12 (mitogen-activated protein kinase 12): implicated via orthology, IEA based on pmk-1 (Cel), pmk-2 (Cel)
- gipr (gastric inhibitory polypeptide receptor): implicated via orthology, IEA based on GIPR (Hsa)
- notch1 (notch 1 receptor): marker via orthology, IEA based on NOTCH1 (Hsa)
- mthfr (methylenetetrahydrofolate reductase (NAD(P)H)): implicated via orthology, IEA based on MTHFR (Hsa)
- LOC101731406 (urokinase plasminogen activator surface receptor-like): marker via orthology, IEA based on PLAUR (Hsa)
- ppargc1a (PPARG coactivator 1 alpha): implicated via orthology, IEA based on PPARGC1A (Hsa)
- bmal1 (basic helix-loop-helix ARNT like 1): implicated via orthology, IEA based on aha-1 (Cel)
- LOC101731336 (urokinase plasminogen activator surface receptor-like): marker via orthology, IEA based on PLAUR (Hsa)
- acbd7 (acyl-CoA binding domain containing 7): implicated via orthology, IEA based on ACB1 (Sce)
- epx (eosinophil peroxidase): implicated via orthology, IEA based on MPO (Hsa)
- mapk12 (provisional) (mitogen-activated protein kinase 12 (provisional)): implicated via orthology, IEA based on pmk-1 (Cel), pmk-2 (Cel)
- hif1a (hypoxia inducible factor 1 subunit alpha): implicated via orthology, IEA based on hif-1 (Cel)
- eef1g (eukaryotic translation elongation factor 1 gamma): implicated via orthology, IEA based on eef-1G (Cel)
- gnb4 (guanine nucleotide binding protein (G protein), beta polypeptide 4): implicated via orthology, IEA based on gpb-1 (Cel)
- ddah1 (dimethylarginine dimethylaminohydrolase 1): implicated via orthology, IEA based on DDAH1 (Hsa)
- gnb3 (guanine nucleotide binding protein (G protein), beta polypeptide 3): implicated via orthology, IEA based on gpb-1 (Cel)
- ccnb5 (cyclin B5): implicated via orthology, IEA based on cyb-2.1 (Cel), cyb-2.2 (Cel)
- arnt (aryl hydrocarbon receptor nuclear translocator): implicated via orthology, IEA based on aha-1 (Cel)
- ubr1 (ubiquitin protein ligase E3 component n-recognin 1): implicated via orthology, IEA based on UBR1 (Hsa)
- gys1 (glycogen synthase 1): implicated via orthology, IEA based on GYS1 (Hsa)
- npas3 (neuronal PAS domain protein 3): implicated via orthology, IEA based on hif-1 (Cel)
- hsp90aa1.2 (heat shock protein 90kDa alpha (cytosolic), class A member 1, gene 2): implicated via orthology, IEA based on hsp-90 (Cel)
- gstt1 (glutathione S-transferase theta 1): implicated via orthology, IEA based on GSTT1 (Hsa)
- cfh (complement factor H): implicated via orthology, IEA based on CFH (Hsa)
- arnt2 (aryl hydrocarbon receptor nuclear translocator 2): implicated via orthology, IEA based on aha-1 (Cel)
- hsp90ab1 (heat shock protein 90kDa alpha family class B member 1): implicated via orthology, IEA based on hsp-90 (Cel)
- apcs.3 (amyloid P component, serum gene 1): marker via orthology, IEA based on CRP (Hsa)
- ccnb2 (cyclin B2): implicated via orthology, IEA based on cyb-1 (Cel)
- pparg (peroxisome proliferator activated receptor gamma): implicated via orthology, IEA based on PPARG (Hsa)
- LOC100497496 (coagulation factor XIII B chain): implicated via orthology, IEA based on CFH (Hsa)
- LOC116412419 (uncharacterized transmembrane protein DDB_G0289901-like): marker via orthology, IEA based on PLAUR (Hsa)
- ccnp (cyclin P): implicated via orthology, IEA based on cyb-2.1 (Cel)
- dbi (diazepam binding inhibitor (GABA receptor modulator, acyl-CoA binding protein)): implicated via orthology, IEA based on ACB1 (Sce)
- apcs.2 (amyloid P component, serum, gene 2): marker via orthology, IEA based on CRP (Hsa)
- acadm (acyl-CoA dehydrogenase medium chain): implicated via orthology, IEA based on acdh-8 (Cel)
- zic3 (Zic family member 3): implicated via orthology, IEA based on ZIC3 (Hsa)
- apob (apolipoprotein B): marker via orthology, IEA based on APOB (Hsa)
- gnb1 (guanine nucleotide binding protein (G protein), beta polypeptide 1): implicated via orthology, IEA based on gpb-1 (Cel)
- mpo (myeloperoxidase): implicated via orthology, IEA based on MPO (Hsa)
- enpp1 (ectonucleotide pyrophosphatase/phosphodiesterase 1): implicated via orthology, IEA based on ENPP1 (Hsa)
- gpx1 (glutathione peroxidase 1): implicated via orthology, IEA based on GPX1 (Hsa)
- lipg (lipase, endothelial): implicated via orthology, IEA based on LIPG (Hsa)
- tlr9 (toll like receptor 9): implicated via orthology, IEA based on TLR9 (Hsa)
- ccnb1 (cyclin B1): implicated via orthology, IEA based on cyb-2.1 (Cel), cyb-2.2 (Cel)
- mapk11 (mitogen-activated protein kinase 11): implicated via orthology, IEA based on pmk-1 (Cel), pmk-2 (Cel)
- agt (angiotensinogen): implicated via orthology, IEA based on AGT (Hsa)
- hspa1b (heat shock protein family A (Hsp70) member 1B): marker via orthology, IEA based on HSPA1A (Hsa)
- apoa4 (apolipoprotein A4): marker via orthology, IEA based on APOA4 (Hsa)
- crp.1 (C-reactive protein, pentraxin-related, gene 1): marker via orthology, IEA based on CRP (Hsa)
- crp.2 (C-reactive protein, pentraxin-related, gene 2): marker via orthology, IEA based on CRP (Hsa)
- lepr (leptin receptor): implicated via orthology, IEA based on Lepr (Rno)
- svep1l (sushi, von Willebrand factor type A, EGF and pentraxin domain containing 1 like): implicated via orthology, IEA based on CFH (Hsa)
- ghrl (ghrelin): marker via orthology, IEA based on GHRL (Hsa)
- hsp90aa1 (heat shock protein 90kDa alpha family class A member 1): implicated via orthology, IEA based on hsp-90 (Cel)
- hsp70 (heat shock 70kDa protein): marker via orthology, IEA based on HSPA1A (Hsa)
- map2k1 (mitogen-activated protein kinase kinase 1): implicated via orthology, IEA based on MAP2K1 (Hsa)
- dll4 (delta-like 4): marker via orthology, IEA based on DLL4 (Hsa)
- ptgs2 (prostaglandin-endoperoxide synthase 2): implicated via orthology, IEA based on PTGS2 (Hsa)
- kif6 (kinesin family member 6): implicated via orthology, IEA based on KIF6 (Hsa)
- hspa1l (heat shock protein family A (Hsp70) member 1 like): marker via orthology, IEA based on HSPA1A (Hsa)
- mapk14 (mitogen-activated protein kinase 14): implicated via orthology, IEA based on pmk-1 (Cel), pmk-2 (Cel)
- cd40lg (CD40 ligand (TNF superfamily, member 5, hyper-IgM syndrome)): marker via orthology, IEA based on CD40LG (Hsa)
- adipoq (adiponectin, C1Q and collagen domain containing): marker via orthology, IEA based on ADIPOQ (Hsa)
- usf1 (upstream transcription factor 1): implicated via orthology, IEA based on USF1 (Hsa)
- xdh (xanthine dehydrogenase): implicated via orthology, IEA based on XDH (Hsa)

Disease: cardiovascular system disease
A disease of anatomical entity which occurs in the blood, heart, blood vessels or the lymphatic system that passes nutrients (such as amino acids and electrolytes), gases, hormones, blood cells or lymph to and from cells in the body to help fight diseases and help stabilize body temperature and pH to maintain homeostasis.
Identifier: DOID:1287
Synonyms: cardiovascular disease; cardiovascular diseases; disease of subdivision of hemolymphoid system
Parent terms: is a disease of anatomical entity
Child terms with annotated genes: autoimmune disease of cardiovascular system (106); cardiovascular organ benign neoplasm (73); heart disease (1618); cardiovascular cancer (32); vascular disease (1931); Cardiovascular Abnormalities (470)
